GSX1 (GS homeobox 1)
Homo sapiens, ChEA3 tissue library, breast

Content: genes co-expressed with the factor in samples of this tissue

Co-expressed genes (300):
LCE1D, SHD, PHB1P1, TGM7, TRIM64DP, MS4A2, ZFC3H1, NEU2, KRTAP9-1, RP11-41L14.1, FABP12P1, OR2T29, IGHVII-60-1, RP3-388N15.2, RP4-775C13.3, OR4F4, TRBV5-3, DCAF13P2, TSR2, RP11-244K5.6, BRD9P1, OR2H4P, BOD1P2, OR4N5, RPL12P23,
DPPA5P2, RP11-545E8.1, RP11-61F5.1, MED28, RP5-944M2.4, OR5B2, RP11-48L13.1, OR5AK1P, RP11-348M3.6, FGFR3P5, IFNWP15, AC004985.12, EPHB6, RP11-460E7.9, OR5AW1P, THA1P, RP1-101G11.2, PGGT1BP2, OR2AP1, RARRES2P5, DUXAP4, RP11-342M1.7, RP11-1K3.1, OR2A13P, LCE4A,
DNMT3L, PHB1P10, CLUHP6, RP11-646E18.3, TEX21P, OR2T5, DDX39AP1, DNAJA1P4, CTD-2623H2.7, KCNA10, RP11-713C19.1, IGHV3OR16-6, RP11-736I10.2, OR9A1P, FAM90A27P, OR5BE1P, FTH1P26, RP11-118B18.3, OR2AD1P, ZKSCAN7P1, FTLP15, KRTAP16-1, RP5-996D20.3, SPDYE20P, CLCP2,
IGKV1-35, RP11-684B2.3, SCRT2, OR2T2, RPSAP71, ADAMTS7P1, GPR101, UBFD1P1, RP3-508D13.1, OR7E24, RP11-775L16.1, RP11-176H8.3, RP11-336N8.1, ACTRT1, UGT2A3P7, ACKR5, IGKV2D-24, RHBDL1, ZSWIM2, SPATA31D1, RPL36P18, CTD-2535L24.2, IGKV3D-7, RP11-655G22.2, IGHVIII-25-1,
BTNL3, AC103564.6, NUTM2HP, EFL1P2, PES1P1, AP000797.1, KRT128P, RP11-206P5.2, SYPL2, AC022210.2, RP11-332P22.2, OR5L2, OR5A2, RP11-12D5.4, VN1R64P, ST13P4, DACT2, OR1D5, LMX1A, DNM1P32, GS1-590J6.2, RP11-659G9.1, OR5L1, FECHP1, BPI,
KIR3DL1, OR2X1P, RP11-160C18.4, OCM2, RP11-420H19.2, PKHD1, KPRP, KPLCE, VN1R69P, RP3-406C18.1, PRAMEF32P, RP11-38O23.3, RP11-738O11.9, RP1-197J16.1, RP3-359N14.1, RP11-583F24.5, LCE2C, CNOT3, CFC1, OR7E90P, C3orf22, RPL7P51, MRPS21P6, MTND4LP31, RPS17P17,
OR1C1, NGB, RP11-440L16.1, RP11-748L13.7, RP11-578F21.13, RP11-77G22.2, CCR3, LCE2B, AC007618.3, OR7G2, RP11-284H12.1, VN1R13P, ATF4P3, RP11-569D9.5, CTAGE13P, ADAM3B, RP11-428P16.2, RP11-21I4.2, ANO7L1, ACTL6B, SLC25A15P3, AC002984.2, CTD-2033D24.2, RP11-254A17.1, CTC-233O10.1,
AL356289.1, AC026150.6, IFNA4, IFNWP9, RP11-118N24.2, TXNRD3, DISP3, AC005176.2, CTD-2613O8.1, RP11-179G8.1, ATXN7L2, OR2Q1P, TRAV8-5, KRT71, RP11-62G11.1, IGHV3-37, RP11-680G24.1, RPL3P9, SLC6A19, GZMB, MTND3P24, RP11-430H12.2, CBX1P4, SIN3B, RP4-775C13.2,
CTF2P, PRAMEF7, PLET1, RP11-382B18.6, RPL17P45, AC011515.2, RP11-219I21.1, AC012493.1, MRPL9P1, OR10H3, LCE6A, PSG6, DUOXA2, OR5H1, RP11-419L20.2, EPX, CH507-210P18.3, RPSAP64, RP11-727A23.8, AC092159.1, RP11-367J7.4, SIGLEC5, SLC39A7, DMBT1L1, RP11-344G13.2,
ARL2BPP5, RP11-362B23.1, FGFRL1, OR6X1, OR5D18, CHRFAM7A, NANOGP6, NBPF21P, DNAJA1P2, FOXE3, RPL23AP27, AC092638.1, SAGE4P, SRRT, RP11-552J9.12, GRM1, ATG16L2, TEX46, PNPLA5, CCDC188, CFTRP2, SLC25A20, RP11-335F8.2, CUBNP2, IGKV2-10,
YBX3P1, RBMXL3, IGKV2D-36, IFNA12P, AC114760.1, IGKV1D-35, RP11-618M23.1, OR7E28P, TIMM17BP1, RPL31P57, RP11-25P11.2, CYP4F9P, SUMO2P19, RP11-428P16.3, OVOL3, GSG1L2, RP5-981L23.2, GABRG1, AC105342.1, MICC, RP11-134N8.2, FCAMR, PRR20C, GJC1, SERTM2,
RP11-415D17.1, ZDHHC22, RP11-747I9.1, BTBD17, AC096649.1, OR4A17P, PLA2G12B, CICP3, AC093106.6, RP11-32A1.2, WBP1LP6, LCE2A, VTA1P2, RP11-453O22.1, IL9RP2, RP11-795F19.5, DUX4L52, RP11-467M13.2, CIB3, RP11-813B8.1, EVX2, AC010240.2, TCEAL4P1, MRPS33P4, RP11-1006G14.3
